amelogenesis
Homo sapiens, Harmonizome dataset GeneRIF Biological Term Annotations

The process whose specific outcome is the formation of tooth enamel, occurring in two stages: secretory stage and maturation stage. (Gene Ontology, GO_0097186)

Set type: biological term
Association: gene-biological term associations from literature-supported statements describing functions of genes
Measurement: association by literature curation

Genes (16):
- AMELX (amelogenin X-linked)
- CKAP4 (cytoskeleton associated protein 4)
- CNNM4 (cyclin and CBS domain divalent metal cation transport mediator 4)
- DSPP (dentin sialophosphoprotein)
- ENAM (enamelin)
- FAM20A (FAM20A golgi associated secretory pathway pseudokinase)
- HPX (hemopexin)
- ITGB6 (integrin subunit beta 6)
- KLK4 (kallikrein related peptidase 4)
- LAMB3 (laminin subunit beta 3)
- MMP20 (matrix metallopeptidase 20)
- ODAPH (odontogenesis associated phosphoprotein)
- ROGDI (rogdi atypical leucine zipper)
- SACK1H (scaffolding CK1 anchoring protein H)
- TP63 (tumor protein p63)
- WDR72 (WD repeat domain 72)
